Organism: Caenorhabditis elegans
Source: WormBase phenotype annotations

Genes whose perturbation gives this phenotype (1):
- mab-5 (Homeobox protein mab-5): (allele) WBPaper00000913

Further genes annotated to more specific terms (19):
egl-20, ceh-10, cam-1, ced-10, 21ur-15162, unc-39, rac-2, sfrp-1, unc-73, dpy-14, homt-1, sdn-1, cwn-2, sax-3, mom-5, cfz-2, 21ur-7314, vab-8, cwn-1

Phenotype: posterior cell migration variant
Any variation in the orderly movement of cells along the posterior axis of the animal (abolished, misdirected or incomplete) compared to control.
Identifier: WBPhenotype:0001519
Parent terms: is a cell migration variant
Child terms with annotated genes: posterior neuron migration variant (19)
